# CDC5L (cell division cycle 5 like)

Organism: Homo sapiens
Source: ChEA3 tissue library, breast
Content: genes co-expressed with the factor in samples of this tissue

Co-expressed genes (300):
BLTP3A, ZNF638, FEZF2, SCAND3, DPP9, CTC1, MEIS2, TMEM107, HES7, TEX101, FCGR2A, TAF1D, C12orf57, RASGEF1C, ADCY10P1, NDUFS7, HINT3, PKNOX2, MTRNR2L3, RABGGTB, NOP56, RP11-109L13.5, CSKMT, SP8, SNHG32,
PTP4A1P6, TRMT5, EIF4A2, SNHG33, MIGA1, GNPTAB, FOXF2, SIAE, TMCO5B, FSD2, MAPK9, U91328.2, H2BC12L, H2AC15, AC003002.6, RP11-1217F2.9, H2AC4, HS3ST4, CCAR1, CKS1BP6, UBAP2, ZNF75A, H2BC3, SETP5, H2BC15,
RPL29P28, CCNL1, H2BC11, TCF21, H3C12, KRT8P48, PEBP1P1, C19orf48P, DKC1, RBMX, H4C2, RPSAP36, NOP58, H2BC17, RP11-490G8.1, H2AC13, B9D2, H2AC12, H3C3, ABL2, RP11-420K14.9, WDR74, ERHP1, H4C16, H4C11,
RP1-99E18.2, BNIP3P1, RANBP1, H3C1, H4C8, SBK1, SUMO2P1, ADCY9, RP11-54F2.1, GSG1L, VTI1BP4, H3C2, SKOR2, H3C15, H3C14, CCNG2P1, RPL7P21, SLX9P1, AK2P2, RP13-582O9.6, RP11-1017G21.3, RHEBP1, H2BC4, AC016292.3, H2AC19,
OR5H5P, H2AC1, CTD-2287O16.3, H2BC5, RPL32P35, H2BC8, RP11-689J19.1, AC007899.3, RP11-603J24.7, RP11-1394O16.1, RPL23AP17, RPL14P1, UBE2HP1, HSD3B1, RPL26P30, CIT, RP11-140L24.4, H2AC17, MTRNR2L4, HCN1, POC1A, VDAC1P10, RP11-529H20.3, RBL1, EPG5,
ATAD5, CBX3P5, BLID, EFCAB12, RP11-618P17.4, EIF4A1, KLHL4, RP11-345J4.3, DCAF13P1, CCRL2, RP11-219G10.1, UBE2V2P4, RP11-382B18.3, FLNC, RP1-34B20.21, PAFAH1B2, RP11-345I18.4, POLHP1, NECTIN3, RP3-514P16.1, H2BC18, CTC-352P4.1, H1-2, TPRKBP2, RELN,
H4C14, PPP2R5D, ZNF354B, KRT8P25, H1-4, EIF4EP2, FOSL1, RP11-489M13.1, KRT18P63, H2BC12, RP11-198M15.1, SLC25A51P3, GCNT1P1, E2F7, CIP2A, H4C3, MTND4P13, RP1-131F15.2, RAD18, POPDC2, KRTAP20-2, OAZ3, BNC2, MTND5P13, AL358113.1,
RP11-45M22.4, RP11-277B15.1, ZNF285BP, DNMBP, H2BP2, CDC42EP2, H4C1, CTA-313A17.2, RP3-468K18.5, CKAP2L, MED20, ADSL, H2BC1, RP11-701H24.9, CENPI, PDE4DIPP4, ANKRD36BP1, TOX2, CST4, UBR2, KIF2C, PRIM2, C6orf52, MTCO3P19, AP000866.1,
AC002056.3, RPL23A, CSF2, RPS3AP54, RP11-90P5.1, IL1RAPL1, EVI5, LSM3P3, TOR4A, ALG1L5P, RPL9P7, CCDC190, CDYL, EIF5A2, GTSF1L, RP11-533F5.2, RNF8, H4C15, AC097533.1, RP11-336N8.4, RP11-47F1.1, PIN4P1, DIAPH3, TMEM92, HASPIN,
WBP1LP8, NEK6, GATA6, C4orf46, NELFE, ERCC6L, ODAD2P1, RP11-93L14.1, SMURF2, CTD-2132N18.3, KIF15, AXL, UBE2L2, HNRNPA1P10, HNRNPA3P6, SUV39H1, PALS1, THAP12P2, ATL3, MICAL2, DDX18P5, EIF4A1P10, BYSL, BDNF, H3C13,
CLSPN, RP5-837M10.1, NOCT, FAT4, BAG2, NT5DC3, ZNF451, OR7E136P, PRELID1P3, KIFC1, RPL12P20, PGBD1, RRM1, NUP155, XXBAC-BCX105D18.9, CLCN4, PTPRJ, AC073135.2, KB-67B5.12, OTUB2, RPS2P52, CENPO, NUP153, EHD1, GEMIN4,
GS1-594A7.5, KIF11, BCL10, GOT1L1, PFAS, LIN7C, RPL15P2, EXOSC9, EPHB2, RBBP4P4, H2AC14, RP11-114H7.1, RPL7L1, CCNB1, PCNX4, WDR76, EZH2P1, GAS2L3, RP11-697N18.2, MYO10, H3C10, EEF1B2, RP11-248E9.7, RP11-445J14.1, PMS2P10
